cGMP binding
Macaca mulatta, Gene Ontology annotations

Binding to cGMP, the nucleotide cyclic GMP (guanosine 3',5'-cyclophosphate).

Identifier: GO:0030553
Synonyms: 3',5' cGMP binding; 3',5'-cGMP binding; cyclic GMP binding
Parent terms: is a cyclic nucleotide binding; is a guanyl ribonucleotide binding; is a anion binding
Aspect: molecular function
Evidence codes: IBA biological aspect of ancestor; IEA electronic annotation; ISS sequence or structural similarity

Genes annotated directly (4):
- CNGA2 (cyclic nucleotide gated channel subunit alpha 2): enables, IBA
- CNGA4 (cyclic nucleotide gated channel subunit alpha 4): enables, IBA
- PDE11A (phosphodiesterase 11A): enables, IEA; ISS
- PDE2A3: enables, ISS

Genes annotated directly: enables, IBA; IEA (4):
- CNGA1 (cyclic nucleotide gated channel subunit alpha 1)
- CNGA3 (cyclic nucleotide gated channel subunit alpha 3)
- CNGB3 (cyclic nucleotide gated channel subunit beta 3)
- ZNF319 (zinc finger protein 319)

Genes annotated directly: enables, IEA (4):
PDE6H, PDE6G, PDE5A, PRKG1
